Organism: Homo sapiens
Source: Enrichr library Rummagene kinases
Set type: gene sets mined from supplementary tables of open-access papers
Resource: https://rummagene.com/

Genes (38):
AFDN, AMER1, APC, ATIC, ATM, ATRX, BRIP1, CDC73, CHEK2, CTNNB1, DTL, ESR1, FAT1, FOXP1, HSPH1, IFNE, IKBKE, JAK2, KMT2B, MSH2, MUTYH, NBN, NF1, NF2, NFE2L2,
NKX2-1, PDE11A, PDGFRA, PGR, PKHD1, POT1, PREX2, PRKAR1A, PTPN13, QKI, ROS1, TAP1, WAS

Gene set: PMC9685809-DataSheet 2.pdf-7-CHEK2 CHEK2
Study: PMC9685809
